# WM278

Organism: Homo sapiens
Source: Harmonizome dataset COSMIC Cell Line Gene Mutation Profiles
Set type: cell line
Association: gene-cell line associations by mutation of gene in cell line
Measurement: gene mutation by data aggregation

This cell line was established from skin taken from a patient with primary nodular melanoma in vertical growth phase. (BRENDA Tissue and Enzyme Source Ontology, BTO_0005480)

Genes (474):
ABCC3, ABCG1, ACAD8, ACVR1C, ADAM22, ADAM32, ADAM7, ADAMTS15, ADAMTS2, ADCY8, ADGRG6, ADGRL2, ADORA3, AFDN, AFG2A, AGL, AGTR1, AKAP8, ALX3, ANGEL1, ANK3, ANKH, ANKK1, AP3M2, AQP1,
ARHGAP1, ARID4B, ASTN1, ATAT1, ATP12A, ATP4A, ATRNL1, AVL9, B3GNT7, BAG3, BANK1, BID, BLTP3A, BOC, BOD1L1, BRAF, BRINP2, BTBD9, C2CD5, CACNA1A, CAPN12, CAPN14, CARMIL1, CASZ1, CATSPER1,
CATSPERG, CBLN3, CBR1, CCDC121, CDH15, CDH16, CDK11B, CELF3, CENPE, CEP164, CEP78, CFAP44, CFAP74, CHD8, CHRNA1, CKMT1B, CLGN, CLTC, CNTN5, COL28A1, CPM, CPOX, CPSF2, CR1L, CRHR1,
CRIPAK, CSMD1, CSN2, CST4, CTCFL, CUX2, CYP1A2, CYP2C19, CYP2J2, DAB1, DACH1, DARS1, DCAF12L2, DDAH2, DDX55, DENND1B, DIAPH3, DIDO1, DIS3L2, DISP3, DLAT, DNAH1, DNAH11, DNAH7, DNAJC3,
DNAJC5B, DOCK5, DSP, DUSP19, DYNC1H1, EIF1AD, EIF2S1, ELFN2, ELMOD1, ELP4, EME1, EPB42, ERN2, ERVW-1, EXD1, F8, FAM86C1P, FAT1, FAT3, FAT4, FBXO16, FCGBP, FKBP7, FLG, FLNB,
FLYWCH1, FMN2, FRG1, GALNT13, GAS6, GATA4, GCAT, GCN1, GCNT1, GCNT2P1, GFPT1, GHSR, GLI2, GNPTAB, GOLGA6A, GON4L, GPR119, GPR156, GPR31, GPR84, GPRIN1, GRIN2A, GSAP, GTF2E2, GTF2H4,
GTPBP10, GXYLT1, H2AC17, HCN4, HEATR4, HECTD1, HIC1, HLA-B, HLA-C, HSP90AB1, HTR1E, HTR3E, HTT, HYAL2, HYDIN, IFNL2, IL21R, ING3, INPP4B, INSL6, INVS, IP6K2, IQUB, ISM2, ISOC1,
ITGA2B, ITGA6, ITGAV, ITIH1, ITIH2, JAKMIP3, JCAD, KANK3, KCNA4, KCNJ1, KCNK5, KCTD9P2, KDM2B, KERA, KIAA0586, KIAA1549, KIAA1671, KIF16B, KIF2B, KIR3DX1, KLHL26, KLHL38, KLHL5, KMT2C, KMT2D,
KRT2, KRT4, KRT6B, KRTAP4-8, LAD1, LEPR, LILRA1, LILRA2, LILRB2, LILRB4, LMO7, LPCAT1, LRRTM1, LY6G6F, MAGEA8, MAGEB1, MAP1A, MAP2K7, MARCO, MATN2, MBD1, MBD5, MCM3AP, MDGA1, ME1,
MED8, MEP1A, MERTK, METAP1, METTL14, MGAM, MGRN1, MIA2, MIP, MME, MMP10, MORC1, MORF4L2, MPP3, MRPS2, MSH6, MTUS2, MUC12, MUC16, MUC17, MUC20, MUC4, MUC5AC, MUC5B, MUM1,
MXRA5, MYCBP2, MYH2, MYH7, MYO1F, MYO9B, NCAM2, NCKAP1L, NDUFB2, NFKB2, NLRP3, NLRX1, NOM1, NPFFR2, NPHS1, NPM1, NRP2, NRXN1, NTRK3, NUP188, NUP205, NUP85, NXN, NYAP2, OCM2,
OLFML1, OR10AG1, OR11H6, OR14C36, OR2A2, OR2F2, OR2J1, OR2L2, OR4A13P, OR4C15, OR51E2, OR52E2, OR52I2, OR52N1, OR5K4, OR5M9, OR6C2, OR6C4, OR6K6, OR9A2, OSBPL6, OTOGL, PAG1, PAK4, PARD3,
PARP12, PARP14, PCSK5, PDPR, PHACTR4, PHF20L1, PIGQ, PIK3C2G, PKHD1, PLAC1, PLCD4, PLCG2, PLIN4, PLSCR3, PLXNA3, PLXNA4, PLXND1, PM20D2, PNKP, POLB, POM121, POTEG, PPFIA1, PPFIA3, PRAMEF11,
PRDM15, PRG2, PRM2, PRUNE2, PTX4, RAB3GAP2, RACGAP1, RAD51AP1, RALYL, RAPGEF3, RASAL1, RASGRP1, RBPJ, RELN, REM1, RGPD3, RGR, RGS18, RHOT1, RIF1, RIMS1, RNF208, RNF215, RNF220, ROBO2,
ROCK2, ROR2, RPS15A, RUFY3, SACK1F, SCAPER, SCARA5, SCML4, SCTR, SCUBE2, SEC14L3, SELENOM, SEMA4A, SEMA4D, SERINC1, SERPINB4, SESTD1, SETD3, SGSM2, SIPA1L2, SIX4, SKP2, SLC1A2, SLC22A11, SLC22A3,
SLC35A3, SLC35E2A, SLC41A2, SLC9A2, SLCO1C1, SLITRK6, SMARCC2, SMTN, SNED1, SNRPA1, SNX15, SON, SORCS3, SORL1, SPART, SPG11, SSX5, STEAP1B, STX2, SUPT5H, SUZ12, SVEP1, SYNE1, SYNE2, SYNPO2,
SYTL2, TAS2R31, TBL3, TBX15, TCHH, TFPT, TG, THSD7B, TLE1, TLN2, TMC7, TMEM175, TMEM184B, TNIP3, TNNT2, TOPBP1, TOX2, TRAPPC4, TRIM22, TRIM43, TRPC5, TRRAP, TSPAN18, TTC3, TTF2,
TTN, TUBA3C, TULP3, TXLNB, UBQLNL, UBR4, UCP1, UGGT1, UGT2B17, UNC79, UQCRFS1, USHBP1, VPS11, VWDE, WDFY4, WDR33, WDR91, WFIKKN2, WRNIP1, WWC2, XRN2, YEATS2, ZC3H4, ZCCHC14, ZCCHC24,
ZFAT, ZFHX4, ZFPM1, ZNF134, ZNF276, ZNF280B, ZNF280D, ZNF320, ZNF335, ZNF345, ZNF468, ZNF544, ZNF550, ZNF555, ZNF585B, ZNF611, ZNF71, ZNF717, ZNF749, ZNF766, ZNF850, ZNF91, ZSCAN32, ZZEF1
